BL6566 (KNTC1)
Homo sapiens, Harmonizome dataset NURSA Protein Complexes

Set type: protein complex
Association: protein-protein complex associations by identification of protein in complex recovered using IP-MS
Measurement: protein complex by immuno-precipitation followed by mass spectrometry

Genes (141):
C4B, PRDX6, RNF123, HNRNPM, CAPZA1, RPS3, HNRNPU, MUS81, SAMD1, NUMA1, ARNT, ERCC4, KHSRP, PCBP3, PTBP2, RPL7, HSPA8, DIDO1, PABPC4, PCBP1, ESYT2, PRPH, PDHX, EIF4A2, ARHGEF2,
EXOSC10, EEF1G, PARP1, API5, HSPA6, MATR3, MTCL1, HSPA2, HSPA5, TRIM25, SRRM2, DDB1, TARDBP, HSP90AB1, RANGAP1, SLX4IP, PCBP2, LARP4B, DLAT, TUBB7P, DSP, TMPO, UBAC1, CARMIL1, KIF14,
NUCLEOLIN, DDX39A, ZBTB44, GATAD2B, SMARCC2, ACTG1, VIM, TUBA1C, ENO1, SMARCE1, HSPA1B, RFC4, HNRNPUL2, ALDOA, TUBA3E, PDHB, CIT, TUBB, EIF4A3, XRCC6, ACTG2, YBX1, TP53BP1, HSPB1, RASIP1,
SLX4, CDC5L, PLEC, HNRNPK, DDX41, HELLS, SNRPA1, RBM39, DLST, CCT3, CCT2, USO1, DDX46, MGA, NCKAP1, TRIP13, LDHA, DYNC1H1, PEX5L, HSPA1L, NACC1, SF3B2, BRCC3, RPS8, PABPC1L,
BLM, HNRNPC, HSP90AA1, TUBB2A, CAPZA2, CCAR2, HDAC1, EEF1A2, PPP1CB, PABPC3, GTF2I, EXOSC4, LMNA, HNRNPR, RUVBL2, SLX9, HCFC1, NIBAN2, TUBB4B, RARS1, SEPTIN2, CAPZB, RPSA, GPI, RBBP7,
NDRG1, ZNRD2, MAD1L1, TUBB6, NCOR1, TKT, TOP2A, EEF1A1, DBT, CRBN, RPLP0, GAPVD1, RPS4Y1, FIP1L1, ANXA1, MTREX
